# entrainment of circadian clock

Organism: Canis lupus familiaris
Source: Gene Ontology annotations
Aspect: biological process
Evidence codes: ISS sequence or structural similarity

The synchronization of a circadian rhythm to environmental time cues such as light.

Genes annotated directly (1):
- GNAQ (G protein subunit alpha q): involved in, ISS (occurs in pinealocyte)

Further genes annotated to more specific terms (16):
ATOH7, BHLHE40, CRTC1, CRY1, CRY2, FBXL3, ID2, OPN5, PDE6B, PER1, PER2, PER3, PPP1CA, RBM4B, SIK1, TP53

Identifier: GO:0009649
Parent terms: is a response to external stimulus; is a regulation of circadian rhythm
Child terms with annotated genes: entrainment of circadian clock by photoperiod (16)
